Set: sgk3
Organism: Homo sapiens
Source: Harmonizome dataset GeneRIF Biological Term Annotations
Set type: biological term
Association: gene-biological term associations from literature-supported statements describing functions of genes
Measurement: association by literature curation
serum/glucocorticoid regulated kinase family, member 3. This gene is a member of the Ser/Thr protein kinase family and encodes a phosphoprotein with a PX (phox homology) domain. The protein phosphorylates several target proteins and has a role in neutral amino acid transport and activation of potassium and chloride channels. Alternate transcriptional splice variants, encoding different isoforms, have been characterized. [provided by RefSeq, Jul 2008] (NCBI Entrez Gene Database, 23678)

Genes (19):
- AKT1 (AKT serine/threonine kinase 1)
- AKT2 (AKT serine/threonine kinase 2)
- BSND (barttin CLCNK type accessory subunit beta)
- CCND1 (cyclin D1)
- CDC37 (cell division cycle 37, HSP90 cochaperone)
- HSP90AA1 (heat shock protein 90 alpha family class A member 1)
- INPP4B (inositol polyphosphate-4-phosphatase type II B)
- KCND3 (potassium voltage-gated channel subfamily D member 3)
- KCNIP2 (potassium voltage-gated channel interacting protein 2)
- KCNJ2 (potassium inwardly rectifying channel subfamily J member 2)
- PIK3C3 (phosphatidylinositol 3-kinase catalytic subunit type 3)
- PIK3CA (phosphatidylinositol-4,5-bisphosphate 3-kinase catalytic subunit alpha)
- SGK1 (serum/glucocorticoid regulated kinase 1)
- SGK2 (serum/glucocorticoid regulated kinase 2)
- SGK3 (serum/glucocorticoid regulated kinase family member 3)
- SLC1A3 (solute carrier family 1 member 3)
- SLC1A7 (solute carrier family 1 member 7)
- SLC38A3 (solute carrier family 38 member 3)
- SLC6A8 (solute carrier family 6 member 8)
